Organism: Homo sapiens
Source: Enrichr
Each entry lists genes read from a pathway figure of a published paper.

PMC4100108 F4: A, MC1R, ASIP, MITF, DKK1, TYR
PMC4287801 F1: TF, TG, SMAD4, TRF, MAP3K7, TGFBR1, FBN1, TGFBR2
PMC4288116 F4: NFKBIA, TRADD, IRAK1, FADD, TNF
PMC4288710 F7: PXK, CXCR4, RAC2, PLAUR, LCP2, CD14
PMC3602989 F2: STK11, CRTC2, STAT3, LEPR, CYP19A1
PMC5406580 F2: POMC, ARC, NPY, MC4R, LEPR, MPO, AGRP
PMC4292903 F2: FOXD4, SMAD4, NANOG, CP, FGF2, NODAL, FGF4, FOXO1
PMC4292999 F5: FZD4, WNT10B, CITED2, ROR2, WNT1
PMC6491894 F1: RPIA, MAL, RPE, SDHD, SDHB, CIT, SDHC, SDHA
PMC3792586 F1: MADD, TRADD, FADD, TNF, TRAF2
PMC4294374 F1: TG, LRP6, PCSK9, IGF1, MTOR, LDLR
PMC4295378 F3: GSK3B, APC, DVL3, TSC2, TSC1
PMC4295541 F2: DES, CERS4, CERS5, CERS6, CERS1, CERS2, CERS3
PMC7533893 F3: GSK3B, KEAP1, CDK20, BRAF, PALB2, MICA, DPP3, NFE2L2
PMC4921268 F2: CDK6, CDK4, CDK1, MTOR, CDC25C
PMC4299200 F1: SHMT1, MTHFD1, MTHFR, MTR, TYMS, DHFR
PMC4299585 F10: STAT3, PAH, SPHK1, S1PR2, SPNS2, PVR
PMC4300671 F1: RHOA, ACTN4, M6PR, CDC42, EEA1
PMC4300866 F1: CR1, BCR, C4B, CR2, C9, C4A
PMC5823541 F1: STK11, ATM, NF1, TP53, TSC2, TSC1, MTOR, MDM2
PMC4302085 F2: IRS1, KRAS, RICTOR, MTOR, EGFR, IGF1R
PMC4303322 F4: MDC1, HUS1, TOPBP1, RAD17, ATM, BRCA1, ATR, ATRIP
PMC4303637 F1: FES, PHB1, AMH, MSC, CIC
PMC4303658 F1: TK1, DCK, TK2, TYMS, CDA, DHFR
PMC6740038 F4: GSK3B, KEAP1, CUL3, RBX1-PS, CP, RBX1, SKP1
PMC4304911 F3: IRS1, TSC2, TSC1, PDK1, MTOR
PMC4305100 F3: TLR2, MYD88, IRAK2, TRAF6, IRAK1, IRAK4
PMC4306233 F2: FBXW7, JUN, MYC, FBXO5, CDC25A, DEPTOR, MCL1, SKP2
PMC4306304 F1: ACVRL1, SMAD5, SMAD4, ID1, SMAD1, GDF2, ENG
PMC4306509 F6: AR, BAD, CDK2, NKX3-1, BCL2, PTEN, MTOR, MDM2
PMC4307801 F1: SRC, BAD, PTEN, GRB2, MTOR
PMC7842006 F3: CMTM8, BCR, LDB2, NAMPT, WNK2, STAB2, IFNG, LILRA4
PMC4308835 F1: CD40, TRAF6, CD14, TLR4, RELB
PMC4309023 F6: PTH, DHH, SHH, SMO, SUFU, IHH, PTCH1, GLI1
PMC4309185 F2: TRADD, TNF, TRAF2, TAB2, TAB1
PMC4673348 F5: INSR, PRKCZ, KCNJ11, IRS2, MTOR, GCK
PMC4309263 F6: NOTCH3, NOTCH1, JAG1, ADAM17, ADAM10
PMC4309433 F1: MAL, FAS, TK1, GAPDH-PS15, TK2, CIT, GAPDH, CS
PMC5688007 F2: GSR, COX19, SCO1, ATP7A, SIRT3, SOD1
PMC4310451 F3: CRP, IRS2, MMP2, STAT3, FGF2, VCAM1, ADIPOR2, JAK2

Collection: PFOCR Pathways 2023
